# positive regulation of alkaline phosphatase activity

Organism: Gallus gallus
Source: Gene Ontology annotations
Aspect: biological process
Evidence codes: IDA direct assay; IMP mutant phenotype

Any process that increases the frequency, rate or extent of alkaline phosphatase activity, the catalysis of the reaction: an orthophosphoric monoester + H2O = an alcohol + phosphate, with an alkaline pH optimum.

Genes annotated directly (2):
- IHH (indian hedgehog): involved in, IMP (occurs in limb bud mesenchyme) PMID:19252479; IDA PMID:9268735
- SHH (sonic hedgehog): involved in, IDA PMID:9268735

Identifier: GO:0010694
Parent terms: is a positive regulation of phosphatase activity
